Organism: Macaca mulatta
Source: Gene Ontology annotations
Aspect: biological process
Evidence codes: IEA electronic annotation

Genes annotated directly: involved in, IEA (12):
- SLC25A19 (solute carrier family 25 member 19)
- SLC25A43 (solute carrier family 25 member 43)
- SLC25A42 (solute carrier family 25 member 42)
- SLC25A24 (solute carrier family 25 member 24)
- SLC35E3 (solute carrier family 35 member E3)
- SLC25A41 (solute carrier family 25 member 41)
- SLC35A4 (solute carrier family 35 member A4)
- SLC35A1 (solute carrier family 35 member A1)
- SLC35A5 (solute carrier family 35 member A5)
- SLC35A3 (solute carrier family 35 member A3)
- SLC35A2 (solute carrier family 35 member A2)
- SLC25A16 (solute carrier family 25 member 16)

Further genes annotated to more specific terms (134):
FMR1, SLC29A1, SLC35H1, NUP155, RBM33, SLC25A25, SLC25A36, F6SPM3, SLC35C1, SNUPN, CALHM2, SLC29A4, TOMM20, THOC5, NUP88, LOC695041, ABCC6, SLC25A17, SLC46A2, NUP133, DDX25, XPO1, NUP98, RBM8A, SLC19A1,
LOC706140, YTHDC1, NXT1, SLC28A3, NCBP2L, EIF4A3, NCBP2, SLC25A32, NXF3, THOC1, IWS1, SLC25A33, H9H2V1, SLC28A2, NUP188, LOC709576, THOC2, ENY2, HSP90AB1, SLC29A2, POM121C, LRRC8E, CHTOP, SLC35D4, SLBP,
PCID2, F6W8R8, ANKH, NUP85, THOC6, TGFBR2, PHAX, EPG5, CALHM3, SLC25A5, CALHM1, SLC25A23, SLC29A3, SRSF3, FXR1, SIDT1, A0A1D5QZ54, SLC35D3, SLC33A1, TOMM20L, LOC719811, EIF4E, SLC17A9, POLDIP3, XPO5,
SLC35B2, SLC25A4, TPR, NUP35, RAN, SLC25A51, THOC3, SLC35B4, LRRC8C, NUP214, MCM3AP, XPOT, ZC3H11D, PANX1, GLE1, NUTF2, NUP107, ZFP36, TST, HNRNPA2B1, NXT2, SIDT2, SLC28A1, ZFP36L1, ABCC1,
SLC25A31, LRRC8A, FYTTD1, SLC25A53, DDX39A, NXF1, DDX39B, LOC693880, ABCC11, SLC35D1, MRPL18, SEM1, ABCC5, SLC35B3, NPAP1, NUP62, THOC7, NUP160, PNPT1, ALYREF, LRRC8B, SLC25A52, ZC3H11A, NUP153, NCBP1,
NUP93, KPNB1, RAE1, ABCC4, QKI, IMP3, FXR2, SLC35D2, KIF5C

GO term: nucleobase-containing compound transport
The directed movement of nucleobases, nucleosides, nucleotides and nucleic acids, into, out of or within a cell, or between cells, by means of some agent such as a transporter or pore.
Identifier: GO:0015931
Parent terms: is a nitrogen compound transport
Child terms with annotated genes: nucleotide transport (38); nucleotide-sugar transmembrane transport (12); nucleoside transport (8); coenzyme A transport (2); fatty-acyl-CoA transport (1); nucleic acid transport (84)
